Organism: Homo sapiens
Source: Human Phenotype Ontology gene annotations

Genes with this phenotype in their diseases (1):
- GDF5 (growth differentiation factor 5): brachydactyly type C (OMIM:113100, frequent)

Phenotype: Enlarged epiphysis of the proximal phalanx of the 3rd finger
Abnormally large size of the epiphysis located at the proximal end of the proximal phalanx of the 3rd finger with respect to age-dependent norms.
Identifier: HP:0009349
Synonyms: Enlarged end part of innermost long bone of the middle finger; Large epiphysis of proximal middle-finger phalanx
Parent terms: is a Abnormality of the epiphysis of the proximal phalanx of the 3rd finger; is a Enlarged epiphyses of the 3rd finger; is a Enlarged epiphyses of the proximal phalanges of the hand
